miR-23b-3p
Homo sapiens, LncTarD

Negatively regulated targets (1):
- TUSC7 (tumor suppressor candidate 7): Malignant glioma, sponge, tumor-suppressive function(+); PMID 27766072
